Organism: Homo sapiens
Source: miEAA, miRTarBase mature

microRNAs (13):
hsa-miR-215-5p, hsa-let-7e-5p, hsa-miR-615-3p, hsa-miR-192-5p, hsa-miR-16-5p, hsa-miR-222-3p, hsa-miR-92a-3p, hsa-miR-30d-5p, hsa-miR-125a-5p, hsa-miR-296-3p, hsa-miR-19a-3p, hsa-miR-19b-3p, hsa-miR-335-5p

microRNA set: MACF1
